Organism: Homo sapiens
Source: Enrichr library Rummagene signatures
Set type: gene sets mined from supplementary tables of open-access papers
Resource: https://rummagene.com/

Labelled up (513):
TRHDE FGF13 TTC39C PRLR ENTPD1 MERTK UBE2H LGALS8 ARMC2 CTSO JMJD1C NR6A1 PSPC1 ZEB1 SCUBE3 NUP153 ADAMTS2 ABHD17B HIKESHI MAPKAPK5 SLC2A5 POLE2 TRAF3IP2 MCMDC2 THUMPD2
SFMBT2 RECQL CCL4L1 ZYX LRRC37B JPH3 DUSP4 ZNF716 GUCY1A1 ARID4A ZNF732 SERINC5 TAP1 NUTM2F PSMD14 PSIP1 GCM2 RAB11A UTY GFOD2 FGF14 PTPRC MTFP1 BICC1 KLHDC1
CYP21A2 OSGEPL1 CEP43 POLK TPRG1 TRAM2 TOR1AIP2 AMY1B ITSN2 PURA LRRC40 SLC9A3 LRRC37A3 PSMB7 TBC1D22A BCR NUFIP2 CDC42EP3 FOSL2 TAF9B APC2 CCDC141 ORMDL2 ZSCAN2 XKR4
LRCH2 PRRC2C PARG BRD3 TMEM41B SLC2A3 CEP57 SLC38A2 GCNT2 HOXA4 HOXA3 IL6ST AMY1A EYA2 PYROXD1 TICAM2 CFAP61 UBXN7 MESD AGPAT4 ADCY5 PRKAR1B FBXL20 WHR1 GTF3C3
ASH1L INPP5F NSMCE2 PHF14 ASXL2 ZNF718 MSH6 MET ATP7B MBNL2 PTPRM ZNF318 RNF13 ATP10D INPP5B DTX2 KCNQ1 RPL36A TIPARP EPB41L4A RPH3AL RSU1 IL17RA ASCC1 CLMN
CD59 TESC POU2F1 KALRN GPR157 LRCH3 ADIPOR2 ADAMTS6 MYSM1 UBAC2 DIP2C BRWD1 RNASEH2B UNC5C TOMM20L RCC1 RAF1 CA6 PRKCH TASOR2 DHX15 SPTBN1 EPS15L1 ERCC6L2 STAG2
SLC12A2 EIF4E3 PEAK1 VAPB CARNMT1 PGM3 ZNFX1 CXADR ARHGAP40 ANTXR2 SAMD4A EXOC6B KPTN PEBP4 TM6SF1 PLXNA2 COXFA4L2 LYG1 NHLRC2 MZT2A HORMAD2 PTPRG STX3 CHKA MFAP3
ALKBH3 RPS29 WDR47 SPEN TRAF3IP3 ALS2 NTN4 CDC73 ZNF117 MAT2A CCDC74A SETDB1 DIAPH1 PODXL SDCCAG8 TCF12 TRIM2 KLF6 ALG13 CCDC74B CFAP206 SERHL PARP8 KCNMB3 RORA
BIN3 LAGE3 ATG12 YIPF6 TMEM132A KCNG3 CEBPZ SERHL2 HSF2BP MCF2L NFATC3 CAMTA1 THOC2 TMEM263 LSG1 FRAT2 KMT2E APLNR FAM222B RIPOR3 ZNF490 NMBR UBL7 HOXC9 ESRP2
LMNTD2 LRRC37A2 BMP8B PTPRD PDE8B TMEM64 CEP295 ZNF726 LMF1 METAP1 ZDHHC20 AKAP9 LYST FBRS SLC25A21 STAU1 XRRA1 ZC3H11A COL18A1 URI1 RAB7A AMY2B PDCD6IP HOXB2 KDM2A
SCML2 GALNT1 ZNF367 BANK1 DIPK1B CCL4L2 UNKL KLHDC2 SRGAP1 LRRC37A SNAI3 LST1 EXPH5 FRK SRSF11 DENND3 TOMM6 CCDC50 TCF7L1 LIMS1 KIFC1 FRG1 HELZ HHIP MVD
OSBPL9 NUTM2D PLAGL1 GPN3 PLXNC1 PAN3 ZBTB37 RCHY1 OGFR NUTM2B SLC2A7 SMARCA5 USPL1 PTPRT KCNQ3 PDE1C TNFRSF10C CCN4 TNFRSF10A PAFAH1B2 ADGRG2 VWA8 LPP PCDH11X C1GALT1
RUNX1 FKBP5 SND1 KLHL23 WWC2 PCDH11Y CUL1 TMEM44 SRP9 HNRNPU ERG RUNX1T1 COPA KMT2C TRAPPC6B MRPS22 FAM156B ACAA2 RSBN1L TTC28 NUP210L KDM1A PAQR5 PRKAG2 WWOX
TNFRSF10D ROR1 CCNT2 BTBD8 PSMD5 MRPS6 MDM2 SOX8 SATB2 TMED7-TICAM2 ATP6V1G3 CCR6 BMP8A UHMK1 EXOC4 MGAT2 ZC3H11B SEC14L1 ENO1 MAP7 ZMAT1 TYROBP DYRK2 MAPRE2 ZNF728
ZNF90 SPCS3 TMC1 LRRFIP1 ATP6V0A2 ATRN RALGPS2 LAMTOR3 NSD1 TOR1AIP1 ATXN1 RABL2A RTCA CSMD3 AMY1C TFCP2 NUTM2G TNFRSF14 ZNF532 NCR3 TNFRSF10B PROSER2 NCOR1 RPL36AL SAXO1
DYNLL2 RDX RABL2B ATG10 CSF2RA RNF11 PCSK5 MZT2B NAPA CLEC4A SLC4A5 TRAF6 FGD6 RCOR1 ZFHX3 ANKRD44 ITPRIPL2 EGR3 MTHFD1 PGM5 LRR1 FAM47E FAT3 GDF11 NEMF
NUTM2A PTPN14 RNF32 SEC14L2 TNFSF10 CASP12 CARD14 FAM184B RCAN1 SLC17A5 LPIN2 DMD GNAI3 TMED7 COMMD6 FAM47E-STBD1 UACA TLDC2 FAM151B LDB2 ZEB2 CYP17A1 DEXI IRF2BP2 PSMA3
HIF1A ACACA ZFAND1 TTN GALNT15 NEK7 SHMT2 TNPO1 ENPP1 ETS2 SRPK2 SARNP ARHGAP15 SCARB2 SIAH1 ZNF280D DUSP7 JMY PSMB8 UCHL5 MAPKAPK2 TAOK1 GNPTG H2AJ UBR7
PAPSS1 EPB41L5 CALN1 AKT3 KIF23 HEATR1 NUTM2E HMGB1 SPPL2C PJA2 PLAC1 UFSP2 PCGF3 ZNF704 PPP2R3C INTS6 AMY2A FGFR1OP2 KIAA1217 CCL4 MAPT TWIST1 LCAT DOP1A IFT172
CDC50B POPDC3 PDIA5 ZNF708 TNXA AGAP1 DNAAF2 PITPNB SLC2A14 CEMIP GPBP1L1 PLPP1 AGO4 ZNF595 UBE2B TNXB FAM156A TIA1 SLC16A4 MR1 S1PR1 KRT18 CYP21A1P ZFTA SLC15A3
LRRC27 ADRM1 TSHZ3 PHRF1 FBLN2 BTBD2 CFLAR VPS35L MPPE1 REPS1 ARHGAP5 CEP95 NR4A1

Gene set: PMC3412851-pone.0042377.s001.xls-119T Vs 119N up-Unnamed 22
Study: PMC3412851
